Organism: Homo sapiens
Source: Enrichr library Rummagene transcription factors
Set type: gene sets mined from supplementary tables of open-access papers
Resource: https://rummagene.com/

Genes (26):
- SIRT3 (sirtuin 3)
- SNAP29 (synaptosome associated protein 29)
- HSBP1 (heat shock factor binding protein 1)
- PSG8 (pregnancy specific beta-1-glycoprotein 8)
- ANAPC13 (anaphase promoting complex subunit 13)
- PSG3 (pregnancy specific beta-1-glycoprotein 3)
- CEACAM6 (CEA cell adhesion molecule 6)
- DHX38 (DEAH-box helicase 38)
- CEACAM5 (CEA cell adhesion molecule 5)
- PSG4 (pregnancy specific beta-1-glycoprotein 4)
- PSG9 (pregnancy specific beta-1-glycoprotein 9)
- COL8A1 (collagen type VIII alpha 1 chain)
- PPOX (protoporphyrinogen oxidase)
- PSG7 (pregnancy specific beta-1-glycoprotein 7)
- PFDN5 (prefoldin subunit 5)
- PSG6 (pregnancy specific beta-1-glycoprotein 6)
- ZFAND5 (zinc finger AN1-type containing 5)
- TMEM53 (transmembrane protein 53)
- ZZEF1 (zinc finger ZZ-type and EF-hand domain containing 1)
- NSRP1 (nuclear speckle splicing regulatory protein 1)
- CEACAM7 (CEA cell adhesion molecule 7)
- TXNL4B (thioredoxin like 4B)
- PSG1 (pregnancy specific beta-1-glycoprotein 1)
- SYNE3 (spectrin repeat containing nuclear envelope family member 3)
- KCTD5 (potassium channel tetramerization domain containing 5)
- CEACAM1 (CEA cell adhesion molecule 1)

Gene list: PMC7934233-13059 2021 2293 MOESM8 ESM.xlsx-Fibroblast KLF10-gene KLF10
Study: PMC7934233
